# ABalapppa

Organism: Caenorhabditis elegans
Source: Alliance of Genome Resources curated wild-type expression

embryonic cell

Genes expressed here (3):
- egl-18 (Putative transcription factor egl-18): (Nematoda Life Stage, in situ reporter) PMID:11532911
- elt-6 (Transcription factor elt-6): (Nematoda Life Stage, in situ reporter) PMID:11532911
- hlh-2 (Helix-loop-helix protein hlh-2): (Nematoda Life Stage, immunohistochemistry) PMID:9187144

Identifier: WBbt:0006476
Parent terms: is a embryonic cell
